plasmalogen synthase activity
Sus scrofa, Gene Ontology annotations

Catalysis of the reaction: 1-O-(1Z-alkenyl)-sn-glycero-3-phosphocholine + an acyl-CoA = 1-O-(1Z-alkenyl)-2-acyl-sn-glycero-3-phosphocholine + CoA.

Identifier: GO:0047159
Parent terms: is a acyltransferase activity, transferring groups other than amino-acyl groups
Aspect: molecular function
Evidence codes: IEA electronic annotation

Genes annotated directly (2):
- LPCAT2 (lysophosphatidylcholine acyltransferase 2): enables, IEA
- LPCAT1 (lysophosphatidylcholine acyltransferase 1): enables, IEA
